Organism: Homo sapiens
Source: ChEA3, ENCODE ChIP-seq library
Content: genes bound by the factor in one ENCODE ChIP-seq experiment

Putative targets (1862):
PRECSIT, ZNF878, DEDD, ZC3HC1, METTL6, CFAP57, UBE2H, ZMIZ1, PSMD4, SLC38A10, TENT4A, ZNF143, AKT2, SERPINF1, DNAJC16, CASTOR3P, H4C16, MAPKBP1, GNGT2, ZWINT, TIPARP, ITGB3BP, PRMT5, CPS1, ACOX1,
PDE9A, PIM3, C1RL, BPHL, ERN1, CACNA2D4, NR2F6, ZNF408, MAP3K15, TBL1XR1, DNAL1, KIF21B, PGAP3, DLX3, OGA, HYCC2, CCNB1, FECH, ANAPC16, GCAT, MED1, BPI, ZNF571, CCNT1, METTL22,
SLC31A1, DRG2, GBP2, NEU1, MARF1, SLC33A1, PAICS, COPS7B, FPR1, KIF24, TMEM106B, UNC50, QARS, PNKP, RPS6KA4, UCK1, ARL8B, MRPL11, COPZ1, IRF2BP2, HSD17B10, OAS3, TMED3, COMMD1, SLC25A39,
RPS21, TOR1A, ZNF746, ZSCAN16, PRR13, CCDC127, RTN4IP1, FBXW2, CD99P1, FHIP1B, IFT172, SDHC, CDKN2AIP, USP15, AZI2, LINC00184, NEMF, AIP, IFT88, TLN1, NVL, NDUFA13, PCDHGA12, MOSPD2, SDSL,
DNAJC3, RDM1, SRSF3, WDTC1, UROD, CCDC136, TYW1, TUBA1A, OGFR, MFAP4, CERS5, OSGIN1, DGCR6, POLR1F, NUP133, NUB1, POLR3C, SNX9, ZNF546, THAP8, HIGD2A, MRPS16, NFATC2IP, SNAPC3, CD48,
PHF20, KIF20A, ZNF480, G2E3, TAB1, H4C2, MAP2K4, TMEM147, SDHA, IRF3, DENND1A, ACLY, TAF6L, ADIPOR2, MAP4K5, ZNF212, CSF2RB, BTD, CKAP2L, RAB11FIP1, KDM6A, GJA1, NDUFB3, PIGN, DMAP1,
CRKL, TARBP2, CCP110, WDR54, WIZ, PLD3, MINDY3, TMEM203, RGS2, DCDC1, MIR425, SEZ6, CD33, IP6K1, WDR33, METTL14, MIR4466, PRICKLE1, ZNF707, NCAPG, ZNF761, MED18, FRY, CSRNP2, CCNYL1,
MYO9A, IMP3, RNF25, TSFM, MICU1, KLHDC10, ACBD6, UBOX5, EML5, ZNF680, SSR3, MOCS2, TAPT1, SH3BP1, BCLAF1, ZNF426, SQOR, GPS2, FBXL9P, EIF2S1, MRPL24, APOOL, PRKCG, ZBTB43, NECAB3,
METTL2B, ZNF845, COX7B, HOXA1, MIR4706, COMMD6, POLR2M, LHPP, ZNF224, SLC36A1, DNAJC13, H2AC12, MAGT1, DCTPP1, UBE2E3, TEFM, ACTL8, FSCN1, TBC1D13, DNAJC8, PNPO, TPH2, ING4, CLSTN3, MACROD1,
RAP1GAP2, ZNF771, EMC3, SSBP1, PARP2, PYROXD2, ZNF396, IL1B, RAB2B, AKAP5, PALS1, GABARAP, ALKBH4, PHRF1, COX8A, ATN1, TTF1, HMOX1, WWC2, TAFAZZIN, PLCG2, MAPK1, CDC42, ITPK1, UQCR11,
PZP, ARNT, RYK, PPP5C, THOC5, TIA1, C5AR1, LINC00173, UTP15, RPL10, CYTL1, ESYT1, ZNF77, SMAGP, RNF187, H3P6, HOXA4, GUSBP4, HLA-E, VPS53, DTL, GEMIN8, TINF2, LRRTM3, TMOD2,
CCNI, TBC1D5, CIAO3, TIMM17A, MTFR1L, B2M, MOCS3, DNAJC24, KXD1, SEMA3G, CNIH4, RNASEH2A, TAB2, RPS7, HSCB, ITPR1, RAB29, AP2A2, CDCA2, CYSLTR1, CEP41, TRIM56, GLYR1, SRPK1, MFAP3,
RPL7A, DERL3, NUDCD1, RNGTT, ABCC4, GNS, CRYZ, EIF4E2, LAGE3, RIBC2, DUSP18, ATF6B, IP6K2, TIMP1, GLMN, LSM7, STX4, RPP30, DUS4L, RPGR, SLC9B1, MS4A4A, RNASEK, LGALS9C, CUL9,
TTI1, OCRL, KCTD16, BCKDK, TMED10, MRPS15, SRP68, AASDHPPT, ABCA17P, TP53, SLC35A2, DHX37, ZNF527, GPS1, BBS1, ZBED8L, TPP2, NUDT1, H2AC8, WRAP73, ENO2, PLAGL2, GUK1, APEH, EFCAB7,
CRYZL1, PTPN21, MRPS12, ANAPC1, SNRNP40, ARPC2, UPF3B, TRMT13, TSLIG3C, POLDIP3, CDC7, PTRH2, ZNF253, MED4, SNRNP48, PGS1, GEN1, SEC61A1, ZFYVE26, MIR4519, DEFB1, AIDA, ATP1B3, SACK1G, OSBPL5,
BRMS1, NDUFS8, SUCLG1, CCDC150, S100Z, VTRNA1-3, GNPDA1, STX12, ZCCHC9, TEX22, AOAH, SEC23IP, C1QL4, AP1S1, DIS3L2, TRAPPC3, RNF144A, PLEKHF1, MRPL2, MNX1, ARF4, FAM86FP, VPS13D, SLC7A5, SCN3A,
PRDM2, PTPN22, BAZ2B, PSME3, LACC1, H4C9, EWSR1, SERGEF, BNIP1, PLEKHM3, SEC22B, ARL2, REEP6, RPL27, UBE4A, ZNHIT3, SLC25A3, PSD4, CD68, PSME1, MRPL44, ATOH8, PDSS1, MAP4K4, TMED7-TICAM2,
ITGAL, HNRNPU, SYAP1, CCR4, UFM1, DISC1, CYTIP, TSEN2, STK26, SRGAP1, ZNF830, ENO1-AS1, BIRC3, RELL1, YWHAB, MAGOH, SEPTIN8, ABL2, VPS28, TJAP1, CPSF4, COMMD3-BMI1, FNBP1L, RABEPK, H2AC4,
SPC25, ATP5MK, CREG1, ARFGAP1, MAML2, POLR1H, QRICH1, TTC32, POLR3F, NAA40, ENOSF1, PLD4, USP8, SAP18, FMR1, LMAN2L, SYTL3, SRSF11, CEP55, RHOT2, CEP76, YIF1B, HIP1R, SQLE, CPSF6,
TUBA8, BCAS2, PCGF6, JDP2, ANKRD22, SART1, ZNF684, CEP290, SRF, UTP20, MLF2, CHERP, NPHP4, WDPCP, ZNF331, MATCAP1, PPP1R15A, CLASP2, RAB12, PYGO2, MMS22L, PIK3IP1, N4BP3, CENPE, SUMF2,
HELZ, DOP1A, ATP5PD, AREL1, COA5, CLCN6, SKIC3, HOMEZ, PLS1, PPIEL, ABCG1, TRAF3IP2-AS1, VAPA, OSM, LRRC8B, RALY, HILPDA, SLC35G1, RNF185, BRIX1, MIR4754, AKR1B15, PCSK4, PLEKHA1, SIAH1,
EIF3E, MELTF, TMEM107, GTF2B, E2F2, TFIP11, DDIT4, MIR4665, IL31RA, BRD7, NUP155, GEM, CCT6B, NAA80, CFAP43, RAB31, SCARB2, ZFYVE1, UBE3D, TCFL5, ACOX3, SIX1, KDM4A, HCLS1, CKLF-CMTM1,
CEP131, NKAP, PRPF4, HMGN2, GPATCH3, FBXO21, CDCA5, ZNF90, GEMIN2, TRAPPC11, SECISBP2L, RRP7A, RPS16, SLC49A4, LINS1, XK, MEST, ZNF292, NICN1, HNRNPH2, VMA21, FA2H, DENR, TOGARAM1, DXO,
NBR1, RNF40, SLC25A1, TYMS, CEP85, SRSF10, GFUS, ING5, POGLUT1, DCK, PWP2, PSMC3, RHBDD2, OIP5, FAM78A, MRPL20, HEY2, KCNE3, DHX57, ARMC7, WDR31, TRAM2, KHDC4, MIR1539, IFT56,
PLPBP, CNTROB, RBBP7, RAD52, EXOC5, MRPS21, ZDHHC6, CDC6, ZFAND2B, ERLIN1, KBTBD7, ESYT3, LIN37, PSPH, ALDH4A1, GPX4, MPST, PLAU, ALG12, ZCCHC4, ZNF83, VTRNA1-2, SPSB1, RGS1, DDB2,
STX10, ARHGAP33, ZNF525, ZNF586, FBXO30, SMC5, DHRS1, TXN, COQ9, BCRP2, GPALPP1, RARS2, KIAA0319L, RPRD1B, C5AR2, RPL13AP5, COIL, RPAP2, LMNB2, NHLRC2, C3AR1, TTLL6, TMA7, MIGA1, RER1,
HINFP, UBFD1, NAPB, CMTR1, SMC2, CPSF1, MIR3665, CDC42SE2, NKX3-2, MTRF1, SLC27A1, CDS2, SELENOK, LEPR, HSPH1, CKLF, TYK2, MAPT, SRP19, DBN1, SEMA7A, FHOD1, EIF1B-AS1, RUFY4, CEP83,
SNAPC1, MIR423, MMAA, TNPO1, ERCC3, HELQ, LDLR, C1QBP, MAT2B, MZT2B, SNORA57, SLC35B3, CNTNAP1, MAN2B2, LIN7C, MGMT, N4BP2, LRRC40, TTPAL, SERINC5, RAB10, GTF2A1, SAP30BP, RBAK, AFMID,
TMEM72-AS1, GALNT3, MIR4453, DBI, GLIS3, MSMO1, GGCT, LAPTM5, IFT46, ACP1, TNFAIP6, ARSG, FN3KRP, RRP7BP, STAB1, GPN3, ABCF2, IDS, CENPP, KIAA1958, ITPR2, GAB3, NAA10, NSL1, KATNA1,
RBM25, SH3BGRL3, AKAP1, TAF11, HMGA1, DROSHA, SAMSN1, NPHP1, SERAC1, EXOSC9, GTSF1, METTL4, STRN, ZNF286A, MED16, EIF3H, CD81, LTBR, CANT1, KLHL42, PIAS2, CYB5R4, CR1, TMEM170A, WBP11,
DDA1, LIG4, SLC35E1, TCN1, ZNF691, PUS7L, VPS37C, VASP, S1PR4, MRPL27, SELENOW, XRRA1, STRADB, HNRNPUL1, CCR7, ST7-OT4, SEPTIN7, MARCHF6, NRAS, ZNHIT2, BRF2, PITPNA, DDX59, CARD16, PSMB7,
HARS2, TMEM14C, TONSL, VPS41, PEX11B, TMUB2, ADPGK, RFK, UNC45A, SAFB2, ZNF70, KDM5C, WDFY1, PLIN2, EIF2AK3, SPHK2, MOB1B, AQR, NKG7, MIR7-1, G6PC3, RAP1B, RAD17, ADRB2, CLPTM1L,
SNX19, ST6GALNAC2, BOLA3, RWDD1, STAG3L4, ERCC6L, AKR1A1, OSTC, AIFM1, PMM2, FGD3, YLPM1, KLHL6, ESR2, MGST3, GOLT1B, ZNF621, APBA3, DHODH, CD86, TRPM7, UBTD2, ENAH, SIRT4, PYCR2,
MAP3K1, ABRAXAS1, RAB23, CNIH1, IDUA, NSG2, CDC42EP2, GOLPH3, CWC22, LETMD1, LMTK2, BAG4, UBTD1, EEF1AKMT2, STRN4, ALG6, LPP-AS2, ZNF45, MRPL28, FHIP2A, COMMD4, MKI67, HIF1AN, VPS11, GTF3C5,
BOD1L1, PFKL, GTF3C6, ROMO1, SLC71A1, ODC1, CDC37L1, ARVCF, PLEKHA3, TRAF3, COA7, RHEBL1, PIK3R1, FRS2, SGO2, MRPS24, SNHG12, JMJD7, TRPC4AP, DDX31, PLEKHG5, PCMTD1, CDR2L, ZKSCAN4, TTC27,
PXK, ITGA5, MT1X, CD37, ZNF8, RIT1, TAF13, PRAM1, COMMD3, ORC3, ZBED3, FAM168B, GRK6, ZFP36, NECAP2, MRPL55, FABP5P3, KIF4A, SAMD8, SPNS2, PLEKHM2, CREB1, POLE4, VPS37B, RINT1,
CINP, PAK4, DACH1, MARK3, ATP13A2, DNA2, LETM2, SRRM3, DRG1, DHX38, PDCD6, WDR75, TESMIN, SPCS2, RAB40C, ATP6V1E1, DPH2, STOM, ZNF577, SRP14, MIR1281, SLC26A2, ZBTB20, NOC3L, GALE,
HVCN1, URGCP-MRPS24, RFTN1, TPR, UQCRFS1, SUMO1P1, MAP2K1, CD4, ZRANB3, GPR160, NUDT5, RAB35, NOSIP, RASAL1, FCF1, PPCS, LSM4, DDX20, RMND5B, TUBA1C, ANKRD33B, SUPV3L1, CSTB, PRKN, YBEY,
DDX42, ABCC5, SDC1, H2AC11, NCF4, ZNF726, AASDH, MAD2L1BP, ZDHHC21, MIR658, ACRBP, DDX10, ACADVL, CDK5, ZNF22, PTPN9, ATR, RPS28, SEH1L, VAC14, MYLK-AS1, RRN3, IQGAP3, RAD54B, ACO1,
PDE3B, MTF2, HYAL3, SLC71A2, HELZ2, ARPC1A, ABHD17C, CBX3, ULK3, GIMAP1-GIMAP5, DDX47, ZNF773, TMSB10, ORMDL3, M6PR, BBS7, CCDC88B, SMURF1, SIPA1, SLC38A7, TBC1D15, NDUFAF4, CBLL1, GAPT, CAMTA2,
RAB15, NUP88, INO80B-WBP1, PCBP1-AS1, ACTR10, TICAM1, ATP10D, TNFRSF1A, PLCG1, MTHFD2L, SLC25A16, EIF3J, SPTLC2, TMEM183A, DESI1, POLR2C, YTHDC2, ADGRG3, TMED7, SMG8, ISG15, BORCS8-MEF2B, SPOCK2, XXYLT1, SFXN1,
KDELR2, CILK1, ADAP1, TMEM184C, PXN, MAFF, UBA6, TMEM94, MTRR, STX3, RHOC, ZNF526, EMP1, PHF14, PDK3, BLVRB, SNX30, CHCHD5, INO80B, UBA52, AGGF1, SNAPC2, CCDC24, IL21R, PMS2P3,
RNF8, CPSF2, SBNO2, HNRNPA3, DCAF10, ABRAXAS2, CEP170, DDX19A, DHDDS, ADD2, H3-3A, NIF3L1, ITFG1, VPS8, DHX35, MMUT, SMC6, ARL2-SNX15, SNAI3, XRCC3, FFAR4, MIX23, RELT, EMC2, NRDC,
PIGC, GRIPAP1, CSRNP1, PLIN3, CTU1, TRAK2, ACOT13, PKN3, C1D, SIK2, DTYMK, SPTY2D1, EP400, THSD1P1, ARRDC2, ENTREP3, MRPS9, TANC1, BOP1, ASB1, SERPINB8, DPY19L2, CRLS1, ZNF74, MRPS10,
CBY1, CFAP53, CSTF3, ATF2, ZNF324B, ZNF610, USP45, LIMS1, SLC35A3, ZNF317, FZD2, ANO8, GRINA, SP110, FASTKD5, ZNF431, TSEN15, SLC30A6, CYB561D1, ZNF35, TET1, DCLRE1C, PEX14, FCN1, CTR9,
LUC7L3, DDX39A, KIAA1586, TTLL13, ALDOA, MAF1, NCAPG2, SKA1, KIAA1191, PTPN23, PLOD1, DCTN1, ICAM4, ACP2, ARAP2, AGFG1, RPL13, MED12, CDC26, ACBD7, ACTN4, TXN2, ATL3, CERT1, TXNL1,
POP5, PREB, RERG, SUCNR1, PPP1R21, PTPDC1, ATF7IP2, H2BC9, AKAP8L, HAX1, WDSUB1, CCT3, PTDSS2, FARSB, ANXA4, ATG4D, AGPAT1, RAB24, CAMP, HELB, GON4L, SEPTIN10, NUCLEOLIN, DONSON, WDR24,
ZFYVE16, ACER3, RALGPS1, DCP1A, LDB3, CRPPA, FRG1, ZNF530, MIR3928, BORCS8, SETD1B, PAFAH1B3, SUN1, RFX5, FAM204A, RBM45, RAD1, CTNS, MRPS31, RNF126, EPG5, RALGDS, NDUFS3, PKD2, DEPDC4,
ADAM11, MAPK8IP3, UVRAG, CDV3, BIN3, EMC9, HNRNPLL, DTNB, ZNF510, SMIM11, IGSF3, SETDB1, RLF, SEC31A, KIF18B, DMAC2, ZFHX2, SMARCD1, POLR1G, MIR1208, PLCB2, SREK1IP1, NUBP2, CMC1, ATP7A,
RTCA, FNDC3B, AIMP2, TAF1C, ZNF551, NXT1, TTC28-AS1, ZPR1, VPS13B, ZNF101, TMT1A, CRACR2B, CYB561D2, AFF4, SNORD55, KRCC1, MARCHF8, GOLGA5, TCEANC, HAUS5, MOB4, COX10, TMEM120A, AXIN1, RECQL4,
STK16, INTS5, GBGT1, TBCEL, SLC20A1, PIP4K2C, CTSD, AKAP11, PIR, ALKBH1, APTX, ZNF490, POGZ, S100A8, BPNT1, RPS27, BMX, MAP2K7, SHPRH, SPATA7, GIMAP1, WAS, ARHGDIB, THADA, DNMT3A,
NUSAP1, SBF1, PPOX, PAM, ACTR5, SMCHD1, PTPRC, PARP3, SELENOO, BCAS4, ZNF92, CDHR4, BIN2, HEATR5B, TBCE, ZBTB35, TMCC1, ID2, ACVR2B, SDF2, PTPRS, FBXO34, ACTG1, ZMYM1, HAUS4,
VTRNA1-1, OAF, WASHC2A, CPOX, ETHE1, ZNF600, DCTD, SLC25A44, HBP1, ECI2, EIF1AX, DYRK3, TMUB1, SLC19A2, XYLB, AAGAB, NCK1, GNAL, GAK, ZNF451, APLF, MBIP, SPTSSA, UGDH, OSBPL3,
TANK, TMED1, DNAJC10, SUMO2, ANKRD44, RPS17, TXLNB, NAT14, RBM18, USF3, DYNC2H1, ERP44, CAMK1, TMEM59, CTSW, PLEKHO1, NXPE3, PRAME, KMT5B, GMEB1, TOR1AIP2, MPHOSPH8, OGG1, ZNF91, PSME4,
SENP5, MTFR1, WDHD1, CALCRL, PIH1D2, RPL10A, IFIH1, RPL3, CD164, CSNK1G1, MACC1, ST3GAL3, EIF3I, UBE2D4, GLYCTK, STXBP1, RNF20, MRPS26, CIZ1, NDUFV1, GNPNAT1, CDK5RAP3, CCDC28A, RPS2P32, MRPL52,
DGAT1, GPSM2, ZBTB39, STAP1, ZNF589, TLR10, HMGCL, TRAF2, ACAA2, UBA3, MED9, DPEP2, UFSP2, ZFYVE9, ZNF552, R3HDM4, UBE2T, DHX29, ZSCAN23, MED27, ZSCAN21, FAM162A, RANGAP1, NUP214, NISCH,
ARFIP1, MIR1538, SLC25A46, FAM110B, MAU2, NRBF2, CFAP263, BOLA3-DT, RPAIN, CTNNBL1, HOXC5, NFATC3, FAM86C1P, NUTF2, HARS1, UCHL3, CNNM4, FASTKD3, PABPC1L, CCDC25, ABHD13, AP5M1, UTP14A, TATDN3, GRWD1,
ABHD11, EIF1B, ARHGEF18, CDK5RAP1, SQSTM1, AP1B1, ZC3H7B, ZNF689, ANTXR2, TMEM183BP, CPT1A, ATG4C, CTSC, PBXIP1, SARNP, SLC9A5, CIP2A, ZNF275, BLM, RAD51C, SLC37A2, HOXC4, SF3B1, ABHD14B, COA3,
INTS13, QTRT2, CBX8, DPP3, ZNF266, YAE1, MTREX, ZNF44, ABCA11P, FAM174A, SMUG1, COPS9, PRKAR2B, MSH2, MED7, SPPL2B, VTA1, REPIN1, TRMT44, SF3B2, ANKS1B, P2RY11, REL, INTS11, KIF20B,
ZNF580, EMID1, ESPL1, ADK, HOXC6, LYRM4, FOXA3, RAB3GAP1, DNAJB1, USP25, LAS1L, SCYL3, ARPC5, SPAG8, GOLGA7, PTBP1, JAK2, MTMR14, DDX54, ACSF3, STARD13, TRMT6, SLC35A4, POLD1, ALOXE3,
FAM89A, GLI4, SAAL1, MARCHF7, HCAR3, SETD2, GPBP1, SACS, HSPA6, MAPK14, P2RY8, PISD, METTL27, GTF2H5, DDX60, PHTF2, NUMB, NSMCE1, ZBTB3, CEP20, HSD17B6, BTF3L4, RPP40, CUEDC1, IRAG2,
SLAMF8, TRPC7, PDCD4, LCE3A, STOML1, SRSF9, MTERF2, SLC27A4, RRAGD, CHAF1B, VCPKMT, ABHD2, RPL39, LRRC49, BRAP, TACO1, PLAAT5, NCKAP1L, PEX12, ZNF493, SMYD4, SKAP2, NPRL3, XPO7, COX16,
OLA1, LHX2, NAA35, AFG3L2, HACD3, MBD4, ESCO2, ERMAP, CWF19L1, ADAM22, LAMTOR3, CRLF2, RICTOR, ARAP3, PCYT1A, SASH3, RAB3IP, EEA1, MRM1, HMGXB3, ZNF781, RNMT, AZU1, ANAPC7, PRTN3,
GUSBP1, CTU2, DUSP10, DNASE2, CC2D1A, AGPS, LRRC47, PEMT, VMP1, CIAPIN1, TP53BP2, EEF1D, PDXK, ZFP30, PIGT, SRGAP3, TLL2, TNFSF13, ZNF611, FOSB, EIPR1, HS2ST1, DTWD2, MLYCD, ARHGAP45,
RPL26L1, ATRIP, TMEM126B, FIBP, RSPH3, FNBP4, LIN7B, KLHL2, ZNF581, PIH1D1, CDC14B, PLEKHA8P1, CTIF, AARS2, PMM1, SCD5, ZNF682, SGO1, LIPT1, BATF2, TBCD, MBP, B4GALNT1, DDHD2, TULP3,
PAPOLA, OXER1, EXO5, ZNF346, EFHC2, KLF6, ABHD5, MDGA1, RIDA, OSBPL2, AGPAT4, PSMD2, CYB5R5, UTP3, LMBRD2, NFKB2, RCL1, SLC39A11, RIGI, PSMC3IP, FAHD2A, RPL13A, PDE7B, ATF7, RPL32P3,
DHX40, MED30, SORBS1, METTL2A, PAF1, TXNRD1, TAGAP, CEP68, KBTBD4, RAB33B, ZBED11, ZNF564, MIS18A, CES3, MICAL3, AGL, CALR3, WDR73, UBXN2B, USP13, RNF141, PTTG1, PLEKHF2, RAB5A, LRP5,
KLHL17, RABGAP1, UBR4, PIGP, PLXNB3, SELENOM, PPM1F, GLTP, H1-10, RAP1GDS1, TRAFD1, CCDC159, IWS1, H1-10-AS1, USP39, GPR183, IQCC, ZNF620, TRIM37, TTC8, RARS1, NAPA, ZSCAN9, FGFR1OP2, MRPL1,
ARL1, HAUS8, CCND3, VGF, IGFLR1, RNF166, GBF1, RNF130, CIITA, PDZD11, PPP1R7, BMI1, YJU2, ZNF182, WDR1, VCPIP1, ERRFI1, MFAP1, TMEM9B, LRWD1, MNS1, TMSB4X, STK36, MNAT1, UAP1L1,
ZC3H10, NIPSNAP3A, NDUFAB1, FOXRED2, HEXA, IRF9, ARFGEF2, BBS2, TOMM22, TMEM106C, PABIR3, RGP1, MED25, TM6SF1, SLCO4C1, SNAPIN, CACNB1, ATP1A1-AS1, STAM, ZNF174, PSMA5, NUDT16L1, SPP1, TXNDC11, PQBP1,
MTHFR, NDUFB10, ABCB7, ZNF234, RGL2, ITM2A, PFDN4, HNRNPH1, DUS2, LENG1, MRPL46, CCDC117, S100A12, ALAS1, CENPK, JMJD7-PLA2G4B, PANX1, MAP4K3, TYW1B, PI4KA, PPP2CB, TMEM71, RNF123, GAS5, ATP5MC1,
LEKR1, DGCR6L, STK4, FTX, ZNF461, ZDHHC23, SPECC1, NR4A2, GNAI3, CCNA1, ZNF521, SPOCK1, APLP2, CAHM, PDLIM7, ZNF180, CNOT4, NOP10, ATP5F1D, TCIRG1, CCDC22, CD8A, MIR4767, COQ10B, HSPA5,
F2RL3, MZB1, PTGES3, TCF12, SLC25A32, RBBP9, NDUFA3, SOCS4, BTF3, IFI16, PABIR1, ZNF397, ZNF783, FAM43A, NFX1, ZNF559-ZNF177, POLR2B, SWI5, CHUK, PNPLA6, GRHPR, PTPRCAP, RIMKLB, DPP7, AMER1,
JMY, TREM1, KCNJ2-AS1, FAM114A2, RINL, PRKX, MRPL32, THAP7-AS1, CCDC180, FHL3, COX17, DNASE1L1, FBXL17, GREB1, GPSM1, ATRN, ROGDI, TBC1D31, PDHB, ITM2C, PELI1, BRD8, POLL, DCAF7, MRPL41,
GIMAP2, LONP1, FAM171A2, GSTK1, PPP1CA, AP3B1, SNX14, ASH2L, RANBP2, SLC37A3, DHCR7, USO1

Experiment (factor, cell type, genome): MYC NB4 HG19
